xeroderma pigmentosum group E
Homo sapiens, GenCC gene-disease validity submissions

Identifier: MONDO:0010213

Genes (1):
- DDB2 (damage specific DNA binding protein 2): definitive (autosomal recessive, ClinGen) PMID:8798680 PMID:10469312; strong (autosomal recessive, Genomics England PanelApp); strong (autosomal recessive, Labcorp Genetics (formerly Invitae)) PMID:10469312 PMID:26884178; definitive (autosomal recessive, G2P) PMID:8798680 PMID:10469312; 1 more
